# Cystinuria type A

Organism: Homo sapiens
Source: Orphanet rare diseases and associated genes

Associated genes (1):
- SLC3A1 (solute carrier family 3 member 1): disease-causing germline mutation(s), PMID:21255007

Identifier: ORPHA:93612
Parent terms: is a Cystinuria
